# thrombospondin complex

Organism: Bos taurus
Source: Gene Ontology annotations
Aspect: cellular component
Evidence codes: IEA electronic annotation; NAS non-traceable author statement

A homotrimeric or homopentameric glycoprotein that functions at the interface of the cell membrane and the extracellular matrix through its interactions with proteins and proteoglycans, such as collagens, integrins and fibronectin, to regulate matrix structure and cellular behaviour.

Genes annotated directly (4):
- THBS1 (thrombospondin 1): part of, NAS PMID:18285447; IEA
- THBS3 (thrombospondin 3): part of, IEA
- A0AAA9S7Y7: part of, IEA
- THBS2 (thrombospondin 2): part of, IEA

Identifier: GO:1990341
Parent terms: is a extracellular protein-containing complex; part of non-collagenous component of interstitial matrix
